abolished sodium export
Schizosaccharomyces pombe, PomBase single-locus phenotype annotations

A cellular process phenotype observed in the vegetative growth phase of the life cycle in which the export of sodium ions out of a cell does not occur.

Identifier: FYPO:0001826
Synonyms: abolished sodium export from cell; abolished sodium ion export; sodium export abolished; sodium export abolished during vegetative growth
Parent terms: is a abnormal sodium export

Genes whose perturbation gives this phenotype (1):
- nhe1 (plasma membrane/prospore membrane sodium ion/proton antiporter Nhe1/Sod2): nhe1-D266N,D267N (amino_acid_mutation, Not assayed or wild type, Substance quantification) PMID:9622480; nhe1delta (deletion, Substance quantification) PMID:9094438; nhe1delta (deletion, Substance quantification) PMID:1314171; 1 more
